Kinase: MAP3K7 (mitogen-activated protein kinase kinase kinase 7)
Species: Homo sapiens
Database: KEA3, prePPI library
Content: binding partners predicted by PrePPI

Interacting proteins (1299):
GAB2, RASA1, CDK1, IKBKG, GDF15, ELP1, STK4, PRKACA, HIF1A, GRB10, ARHGEF6, RHOT1, NUP43, NODAL, CD47, RIOK1, TRIM13, NUP62, TSC2, STK35, RNF135, CDKN2B, UBE2D1, NEK11, MAP3K3,
EIF2AK1, FOXJ1, NCOR2, DAPK1, CERT1, INSR, MAP3K12, SKI, LIMK1, BTRC, MBNL1, KLF10, MAPKAPK3, CAMK2G, TIGIT, AP2A1, CARD9, TTBK2, MAP4K5, RPGRIP1L, CILK1, COL4A2, CXCR4, YWHAG, STAT1,
RECK, CLK3, MMP14, DDR2, WEE1, PAICS, AFAP1L2, HDAC7, DCLK3, PRKCD, IL26, HLX, SMURF1, NPTN, CELF1, NAIP, FZD6, NKIRAS1, STK32C, MAPK7, IL13RA1, NBN, MASP1, NEK7, PRKCQ,
BCAR1, ATP5F1A, LGALS1, ATR, CD79A, AXIN1, EIF2AK3, IL13, CNOT4, PTK2B, RANBP2, MRE11, CNKSR3, TYK2, AP2A2, ZNF746, NUDT21, PIK3CB, KLHL20, EPB41L5, HTATSF1, KDM6B, PSME3, BIRC5, PAK1,
ADIPOQ, IBTK, PRKCZ, LGALS9, MAST3, CCNG1, SLA2, POLR3F, STAT5A, GRK2, PSKH1, TSC1, CUTC, NOS2, EGFR, CASP1, PLCG2, SLC11A1, VAV1, PRKY, WNK1, MAP4K2, CCT6A, CLTC, YEATS2,
MYC, NUCLEOLIN, GSK3A, NEK6, TBL1XR1, CX3CL1, CDH1, YWHAQ, EPHA10, PKNOX1, APPL1, RPS6KA2, GNAQ, AP2M1, DICER1, IFT172, MKNK1, GNL1, JAK3, SMAD6, SCYL3, UACA, MARK3, KDR, KISS1R,
CCT3, POMK, CCNE2, GPR25, PIN1, STIM1, PBK, WNK4, CDK20, CARD14, NFKBIB, MAP3K14, RBBP4, PRKCB, G3BP2, TAOK3, GIPC1, CCNB2, KMT2E, KSR2, DMAP1, CDK19, CRK, IL20RB, RBX1,
ZDHHC13, GIN1, YES1, CSNK2A1, RIOK2, MDFI, GRK5, MAP3K5, NPM1, SPG21, MAPK3, CDK17, TRIM8, MATR3, PRAG1, PIK3R2, HMGB1, BRSK2, IGF1R, IFNLR1, DCLK1, ARHGAP35, PKMYT1, NRBP1, ACTL6A,
MAP3K8, DUSP16, ANKRD50, CSNK1G1, GLI2, KRAS, GADD45B, KSR1, IFNAR1, STK17B, NF2, GUCY2C, DYRK2, NEK5, CDK13, TLK1, XPO1, CD247, CASP8, AURKB, BTLA, TSPAN6, TBCK, ARRB2, FCER2,
EPHA2, HSPA9, MSX1, INPPL1, SH3RF1, PIM3, PYCARD, NCOR1, VSIG4, CDK12, DAB2, WDR48, PIK3R1, PAK5, STK32B, ANKIB1, CD44, RPS6KA3, ESR1, SCYL2, RAD21, HCFC1, RBP4, DAZAP2, DGKA,
PRKAR2B, JUN, BRAF, PSMD10, CDC7, TBXT, GATA4, NCK2, CAD, PIK3R4, GRK1, PAK6, SLC25A5, CYLD, PRKAR1B, URI1, COQ7, IL7R, BMP2K, PDCD1LG2, MAK, TNKS2, HIRA, RBM7, CARD10,
IL10, PTPRC, CDKL2, NTRK1, RIOK3, IL27RA, SIVA1, MYLK, FOXO1, CDK2, MOK, NCK1, IL4R, MAPKAPK5, NCR3, RARA, NEK9, PPM1L, XIAP, PRP4K, MAPK1, CD226, TNFRSF11A, GRK3, ATP6AP2,
SBK2, DNAJA3, AKTIP, NBAS, ITGB1, ACVR1B, RB1, RIPK1, ELK3, MAGED1, INSRR, JAK1, HIPK3, IL17RD, POLR3C, TMX1, ROR1, LCP1, PRKD2, COL4A1, RBL2, TIA1, FKBP5, BBS10, SRBD1,
NEDD1, C1RL, TIRAP, TNNI3, TNFRSF10B, PRKCH, KIT, IL17RA, MAP2K5, SORBS3, LRRK2, ASPN, TAB1, PRKCG, VCAM1, CALU, CARD11, BIRC2, CUL3, BCL9L, CDC42BPB, MIB1, ERBB3, TPD52L1, SRSF1,
TRAF3IP2, MIA3, KAT5, YWHAZ, SMAD7, CCNT2, FEM1A, CC2D1A, SBK1, SIK2, CNBP, STK39, IFT52, EEF1D, ACVR1, SIN3A, NAA15, SRPK2, SIRT1, MAPRE1, CCNT1, STAT6, MARK1, SOCS4, SLC25A6,
XRCC4, NDUFS4, CDC16, SKIL, TRAF3, MOG, MAPK8, CSNK2A3, IL1A, MALT1, VRK3, LEMD3, CCNC, CDK14, DAAM1, BMPR2, NFKBIA, GNB4, CDK18, FGD4, EIF2S1, ADORA1, BCL10, CTNND1, TIE1,
CAND1, DSTN, ING2, CD55, ECSIT, FUT8, CCNF, FOXP3, FLT1, PRKDC, C4BPA, TLR2, TUBB2B, POT1, STK38, STK33, MID1, MAP3K10, ADM, TNK2, UBE2D3, SMAD9, SRPK1, AGAP1, PVR,
GUCY2D, TLK2, PRKAA2, PELI3, LAT2, TXK, IRAK1, NKIRAS2, KALRN, GPAM, TTBK1, ACIN1, SBK3, WDR19, TRIM16, ANAPC4, NCF1B, RIPK2, HACE1, PTPRK, EZR, DYRK1B, DYRK1A, CORO1C, EIF5,
ZEB1, ELAVL1, GRK6, NOTCH1, ABL2, REL, PRKD3, SOCS1, BUB1, BAG4, RNF2, ITCH, TGFBR2, SGK3, PRKAB1, MYLK2, CDK4, PAK3, SOX2, WWC1, CDK5, BMPR1A, NUS1, YWHAH, CDK10,
TNFRSF1A, SGK1, MAPK11, ITK, MNAT1, LTBP4, CD81, COL4A3, ARHGAP10, NEK1, GALNT2, PINK1, COPS5, PRKACG, MAP2K4, BAMBI, ZFYVE16, CREB1, FCER1A, ERCC8, CLK1, NRBP2, MKNK2, BRCA2, C3,
TLR4, CSNK2B, STK31, MAPK9, HTT, CDK5R1, PPP5C, WDR43, TAOK2, MAPKBP1, ACVR2B, C2CD3, MAP3K4, CIT, STK17A, CCL2, PRKG2, CDK16, NRAS, PARD3, SH2D3C, CD74, PRKAR1A, NDFIP2, NRIP1,
IL4, OGA, GNAS, PIK3R3, CASP3, DCAF13, USP7, LNPK, HSH2D, AP3B1, PLK1, RPS6KB2, GNA13, RXRA, CTR9, PSMC3, FEM1B, CDK8, MED1, CAMK2B, CCND2, EIF4G1, LYN, TRAF4, MDM2,
RPL12, TAB3, LPAR1, STK3, CD27, F2R, UBE2N, HIPK1, MED4, PRKG1, PDGFRB, CTCF, PEAK1, NEDD4, IRS1, LBP, CCNY, SMAD3, MAP3K11, RIPK3, BLK, NDUFS6, CFL1, MATK, ERC1,
IKZF1, SMARCA1, PIK3CA, CD3E, MAP3K13, AURKA, PDGFRA, CFLAR, ZFYVE9, AGGF1, SRMS, FBXW4, VRK2, CCNE1, ROS1, IL6R, HECTD1, CSNK1A1, DVL1, ELP2, CDC42BPA, MSH6, CSNK2A2, HPX, BIRC6,
RNF31, TRIB2, USP4, SPRED1, STAT5B, HSF1, MAPK8IP2, TFAP2A, NOTCH4, BAG3, CSK, STK16, NEK4, SMAD5, PDPK1, PHKG2, KAT2A, FGFR4, CCT7, ZEB2, BCL6, PRDX4, TERF2, CAMK2D, TNFSF15,
CADM1, TADA3, ERCC6, STK11, G2E3, ATG5, PFAS, SRC, PIM1, EYA3, BRCC3, CDK6, HSPA8, CASP8AP2, ULK1, FGF12, TMF1, IL12A, SHROOM3, FNTA, SMURF2, PLEKHA1, DYRK4, PXK, FLT3,
PSKH2, CACNB4, GRM1, ZDHHC17, TRIM5, RHOB, HIPK2, MADD, PLK4, AKT2, CLK2, EIF4G2, KRIT1, IRAK3, EPS8L2, YWHAE, SMAP1, MAPK14, IL6ST, CSNK1D, CD40, SNRK, MAP3K21, OXSR1, DUSP10,
RAF1, CASP10, IRF4, RPS6KA5, DAPK2, EPHB2, ICAM1, EBI3, CAMK4, TLR7, DBNL, CIP2A, CHEK2, EPHA5, ATM, EEF2, TRAF2, PTK6, HGS, BCL9, NEK10, TEC, BAG5, PTK2, UBC,
CDC37, MIB2, SPTBN1, SH2D3A, JAK2, CAMKK1, ZAP70, SMAD1, BRWD1, RNF146, MAP3K7, STUB1, PRKD1, PPP2CA, PFN1, TUBA1B, SH3GLB1, SLC44A2, SIK1, IL17F, NOD2, NCOA3, KIR2DL1, PHB2, CDKN2A,
TRIM38, CAPN7, NDUFA9, PTK7, RHOA, CD86, FGF2, ACVR1C, EIF4G3, TLR3, DCLK2, MECOM, CARNMT1, RPS6KA4, CDKN1A, SKAP1, HDAC2, BIRC7, CHRNB2, IKBKB, EDC3, FGF14, AP2B1, DR1, BUB1B,
NTRK3, CARTPT, AIDA, DAXX, MAPK6, PDPK2P, PDX1, PDGFD, SGF29, CCT5, ARHGAP42, FLNB, EPS8L3, RAD23B, B2M, FKBP1A, PAFAH1B1, SLK, NFKB1, RUNX1T1, MAP3K6, MAST4, PSEN1, KLHL6, APP,
PELI1, NCR1, MCL1, STK25, VAPA, VHL, STK38L, TP53BP2, HSPB1, TRAF5, ERN2, AR, ADAM10, EPHA7, HSPD1, DFFA, SRP9, EMSY, CARD8, NONO, CRTAM, PRKACB, CDKN2C, TSSK6, TFG,
TP73, CD80, TESK2, MSN, NUAK1, MAP2K1, VRK1, CDC27, CAMKK2, RPS6KC1, SOCS5, BIRC3, TUBA1A, TNF, EP300, EIF2AK2, SFN, GNAI3, STRADA, HSPA5, CCNYL1, STK24, PHKG1, MASTL, CAMK2A,
MAP4K4, SEMA4C, MAP3K19, LMTK3, ACVR2A, AKAP17A, GSK3B, DHX9, CNTN2, LYST, NEK3, DEAF1, FYB1, FGFR1, BCL11A, HNRNPR, MEN1, COQ8A, ACVRL1, FEM1C, SIK3, TUBB4B, AKT3, UHMK1, MAP2K7,
UBE2V2, SOCS2, MAP3K9, MASP2, YWHAB, PDCD10, RPS20, ILK, RUVBL1, CACNB3, FLNA, MBD4, EPHA8, LMTK1, LATS1, HSP90AB1, MAP3K20, TNFRSF10A, CELSR1, HDAC1, TNFSF13B, ELF1, CHST11, MAPK4, SPOPL,
BCL2, PEBP1, ASCC3, MAPK8IP3, MAP4K3, MAPK8IP1, SMAD2, C8G, MARK4, PRKX, NSD1, MIER1, NKTR, RNF168, MELK, TEK, GSC, PRKRA, WNK2, PKN2, CBLB, PLD2, VAV3, AAK1, ACTG1,
EEF1A1, PRKCE, EZH2, HOXA5, GDF10, PPP1R12A, SOCS3, AMHR2, MAVS, EEF1E1, TNIK, LARP1, CCND1, NFATC2IP, LMTK2, CLK4, DUSP9, PKN3, GRK7, CUL1, SH2D2A, HCLS1, PRKAR2A, CDK11A, LMO4,
EPHB1, DIPK1A, HMGB2, CCT8, BCL2L11, DAPK3, MACF1, CCNB1, MICA, MTOR, TP53, APC, FES, SPRED2, ROR2, EDARADD, CDK15, KIDINS220, EML4, GNB1, ARID4B, MERTK, NDFIP1, KRCC1, CLIC4,
HSPA1L, CD83, MSH2, ARAF, NUDCD2, DUSP3, CAB39, RPS6KA1, BMP4, KLRK1, CAMK1D, TRIB3, CD8A, BMX, TAOK1, PAK2, STK26, SFTPD, SUMO2, STRADB, CCNA2, RNF8, COBL, C2, HOXB2,
PPWD1, USP2, NOD1, TAB2, GLI3, LIMK2, RHOC, MARK2, TARBP2, RPLP0P6, C5AR1, MYLK3, PPFIA1, BST2, MYD88, STAM2, CRKL, FZD3, FAF1, NFKB2, INVS, PPM1B, SLC9A1, HRAS, CDK9,
MOS, ADAM9, CSNK1G2, SATB1, MICB, CDK7, FADD, MAPRE3, SNRPD3, PRKAA1, SMARCA5, MET, PRKCA, LARP1B, PDLIM3, RPS6KA6, PPP6C, DAG1, PDIK1L, FBXW11, COPB1, RAB27A, TRIM37, PLK3, GBX2,
PTPN11, GADD45G, NUAK2, TARS1, RPS3, HSP90AA1, LRRN3, PTPN22, RPS6KL1, SGK2, PAK4, RB1CC1, ENO1, MYLK4, LCK, BTK, TUBB, NOTCH2, CEP43, CTNNB1, FER, SMAD4, AKT1, TRAF6, MOCS2,
ITSN2, MAPKAPK2, MINK1, RELA, GOPC, DVL2, COP1, CDKL1, ITSN1, LAG3, FGFR2, GTPBP4, LAX1, IL1B, PTEN, GRB2, GIT2, EDA2R, TSSK1B, FYN, CD8B, MAP3K1, RUVBL2, ANKRD17, RNF19A,
CLEC7A, ERBB4, DDX5, STK40, CKS1B, CD46, RPL22, GRSF1, GNA12, EPHA4, MUL1, NEK2, BMPR1B, MAPK10, AKIRIN2, BLOC1S6, STK36, FGF19, SHC1, LRRK1, RET, GNAI2, IKBKE, EN1, CSNK1E,
NECTIN2, INHBA, PIM2, NUP153, ANKHD1, THY1, CHUK, HACD3, GPS1, TEX14, SOS1, LTBP2, CDC40, ERN1, RAB1A, SLAMF7, GTF2H1, INPP5D, TNKS, ALX1, COPB2, SH2B2, MAP3K2, NUP50, CD19,
TGM2, RPS6KB1, DDR1, GDF9, NTRK2, ADAM17, LEPR, BARD1, IRAK4, CCDC88A, STAT3, IRAK2, CAMK1, MAP2K2, PF4, FRS2, VASP, ATP2A2, SWAP70, CBL, SUMO1, ZNF593, UBA2, FBXW2, TUBB4A,
NKAP, POLE4, EGF, EPHA3, BCOR, PRKCI, ASB1, PPP2R1A, CD40LG, RAB5A, USP1, COQ8B, HHEX, CSNK1A1L, LTBP3, EIF2AK4, MAST2, ABI1, SERBP1, ERBB2, GLS, GOLGA4, MAST1, ARNT, APAF1,
DARS1, TAGLN2, ROCK2, VAV2, ABL1, GRK4, GDNF, ROCK1, ULK2, PDLIM4, U2SURP, PPM1A, IARS1, PCBP2, CCNK, DPP4, NASP, RPL7A, PWP1, PLK2, SLC25A24, FGFR3, IL12B, FBXW5, SPN,
TGFBR1, CASK, DNAJA1, SQSTM1, GIMAP5, ECT2, SH2D1A, TBK1, PKN1, ANKRD49, AXL, ADK, EFCAB7, TRIB1, PPP2CB, DSTYK, IL21, EXO1, FOS, CCND3, CDC42BPG, PPP3R1, CSNK1G3, MAP2K6, USP9X,
LATS2, INTS2, EPS8, GABPA, NPR1, ACAP2, HNRNPK, IL6, MAP2K3, FN1, APOA1, TRAF1, BBS4, UBASH3A, GLMN, DYNC2I2, H4C16, NLK, CDC23, BCLAF1, DEDD, SASH1, MTPN, SYK, PSEN2,
IGBP1, KMT2A, PDCD4, CD4, FGR, CD276, LIG4, LARP4, ONECUT1, SCYL1, HCK, SNX6, ITGA4, AHSA1, ASAP1, CCT2, ADRB2, C3AR1, NFKBID, FLNC, EPS8L1, WNK3, CDK11B, HSPA4, CHEK1,
RAB23, RYK, ANKRD13C, PRMT2, RBCK1, COPS3, EPHB4, TTK, TERF1, TJP1, KPNA1, ULK4, SFPQ, CD37, CDC5L, CD28, PHIP, FRK, MAPK15, MAP4K1, GHR, DIPK2A, EPRS1, C1QTNF2
